PAPOLG (Homo sapiens): relations recorded in MSigDB transcription factor motif sets

PAPOLG has its expression controlled by E2F1; E2F4; MAZ; MYB; RB1; RUNX2; SP1; TCF3; TFDP1; YY1.